GO Biological Process GeneRIF
Organism: Drosophila melanogaster
Source: FlyEnrichr
Each entry lists genes linked to the term through PubMed papers that mention both.

SkpA, N, hiw, dl, pros, wnd (response to axon injury (GO:0048678))
egr, Gbp1, mthl10, mth, wntD, Diedel, myo, sun (response to cytokine (GO:0034097))
cbt, Sirt1, CCHa2-R, trsn, Adgf-A, CCHa2, Actbeta (response to glucose (GO:0009749))
Src42A, drpr, Akh, foxo, cnc (response to hydrogen peroxide (GO:0042542))
mir-190, 192347, Tip60, Hph, CanA1, Vhl, sima (response to hypoxia (GO:0001666))
ban, 192347, Gbp1, yki, mthl10, wts, Actbeta, mTor (response to insulin (GO:0032868))
cad, egr, Mtk, Drs, PGRP-SD, Deaf1, Rel (response to lipopolysaccharide (GO:0032496))
mir-bft, 192347, Piezo, Sesn, Ncc69, Wnk, Orco, fray (response to metal ion (GO:0010038))
dpp, Mad, ppk, subdued, pain (response to pain (GO:0048265))
Sesn, TrpA1, Tl, RyR, cnc (response to reactive oxygen species (GO:0000302))
Fancd2, Polr2A, rho, Fancl, Men (response to toxic substance (GO:0009636))
peb, eya, ss, Delta, rg, sens, ttk (retinal cone cell differentiation (GO:0042670))
usp, ebi, NLaz, kay, Nrx-IV, ninaB (retinoid metabolic process (GO:0001523))
ttr, Pdh, ninaB, ninaE, 44227, bsk, ninaD, NLaz (retinol metabolic process (GO:0042572))
cac, ninaC, Galphaq, trp, trpl (rhodopsin mediated signaling pathway (GO:0016056))
Atg5, Fbxl4, Atg7, TrpA1, Srrm1, cry, mTor (rhythmic behavior (GO:0007622))
Ns3, Atg2, ArfGAP1, mTerf3, Ns1, mRpL55, g (ribosomal large subunit biogenesis (GO:0042273))
192347, N, Sgs3, put, cry, E2f1, tara (salivary gland development (GO:0007431))
Zasp52, Fhos, fln, Mlp84B, sals, sls, unc-45 (sarcomere organization (GO:0045214))
Sema2b, Gbp1, mthl10, Ilp2, tgo, PKD, atl, PlexB (secretion by cell (GO:0032940))
Appl, Sec5, dia, garz, Sec6, yata, fwd, Rab11 (secretory granule localization (GO:0032252))
Pink1, Atg8a, Akh, Ilp3, foxo, Fer2, Lsd-1 (selective autophagy (GO:0061912))
Sps2, Gtpx, Txl, Sbp2, CG7484, Trxr1 (selenocysteine biosynthetic process (GO:0016260))
Sps2, Gtpx, Txl, Sbp2, CG7484, Trxr1 (selenocysteine incorporation (GO:0001514))
Ir41a, Ir25a, Gr66a, TrpA1, Ir76b (sensory perception of bitter taste (GO:0050913))
Rab5, porin, trpl, Arr2, RabX4, stops (sensory perception of light stimulus (GO:0050953))
192347, Ubr3, nompC, sky, Rift (sensory perception of sound (GO:0007605))
Gr64f, Ir41a, Ir25a, Gr64e, Gr66a, Gr5a, Ir76b (sensory perception of sweet taste (GO:0050916))
Gr64f, Gr64a, Ir25a, Gr43a, Gr64e, PGRP-LC, Ir76b (sensory perception of taste (GO:0050909))
RYBP, dsx, Scr, Scm (sex comb development (GO:0045498))
G9a, trr, Moe, Arc1, Syn, trbl (short-term memory (GO:0007614))
lok, Gadd45, Dronc, qin, CSN6, cnc (signal transduction in response to DNA damage (GO:0042770))
Marcal1, RecQ5, Ddx1, Blm, CycG (single strand break repair (GO:0000012))
wupA, Egfr, 3772689, zip, vn, msk, unc-45, fln (skeletal muscle contraction (GO:0003009))
DAAM, Arp2, wupA, Mondo, Mef2, Arp3 (skeletal muscle fiber development (GO:0048741))
Actn, Mhc, Zasp52, Fhos, Smn, fln (skeletal myofibril assembly (GO:0014866))
WDR79, piwi, 34884, Uba1, csul, Uba2 (snRNA modification (GO:0040031))
ctp, piwi, zuc, hpo, armi, barc, pros, Sf3b5 (snRNA transcription (GO:0009301))
192347, Tbp, PolD1, Pbp95, Brf, Trf, Pbp49, Pbp45 (snRNA transcription by RNA polymerase III (GO:0042796))
lncRNA:let7C, Fmo-2, nito, tra, Scr, Doa, chinmo, dsx (somatic sex determination (GO:0018993))
